Organism: Mus musculus
Source: MSigDB 2026.2.Mm, Mammalian Phenotype Ontology

Members (13):
- Aldh1a2 (aldehyde dehydrogenase family 1, subfamily A2)
- Cpox (coproporphyrinogen oxidase)
- Elp1 (elongator complex protein 1)
- Fgf10 (fibroblast growth factor 10)
- Fgfr1 (fibroblast growth factor receptor 1)
- Fgfr2 (fibroblast growth factor receptor 2)
- Fn1 (fibronectin 1)
- Hacd2 (3-hydroxyacyl-CoA dehydratase 2)
- Hus1 (HUS1 checkpoint clamp component)
- Mecom (MDS1 and EVI1 complex locus)
- Rbl2 (RB transcriptional corepressor like 2)
- Sirt1 (sirtuin 1)
- T (brachyury, T-box transcription factor T)

Gene list: MP_ABSENT_LIMB_BUDS
missing the mesenchymal outgrowth on the lateral trunk of the embryo that develops into the limbs
Exact source: MP:0004573
